GO term: cortisol metabolic process
Species: Mus musculus
Database: Gene Ontology annotations
Description: The chemical reactions and pathways involving cortisol, the steroid hormone 11-beta-17,21-trihydroxypregn-4-ene-3,20-dione. Cortisol is synthesized from cholesterol in the adrenal gland and controls carbohydrate, fat and protein metabolism and has anti-inflammatory properties.
Identifier: GO:0034650
Synonyms: cortisol metabolism
Parent terms: is a glucocorticoid metabolic process; is a primary alcohol metabolic process; is a ketone metabolic process; is a olefinic compound metabolic process; is a tertiary alcohol metabolic process
Child terms with annotated genes: cortisol biosynthetic process (5)
Aspect: biological process
Evidence codes: IBA biological aspect of ancestor; IEA electronic annotation; ISO sequence orthology

Genes annotated directly (3):
- Cyp11b2 (cytochrome P450, family 11, subfamily b, polypeptide 2): involved in, IBA
- Hsd11b2 (hydroxysteroid 11-beta dehydrogenase 2): involved in, IEA; ISO
- Cyp11a1 (cytochrome P450, family 11, subfamily a, polypeptide 1): involved in, IBA

Further genes annotated to more specific terms (5):
Cacna1h, Cyp11b1, Cyp17a1, Cyp21a1, Hsd3b1
